Transcription factor: ARX (aristaless related homeobox)
Species: Homo sapiens
Database: ChEA3 tissue library, osteoblast
Content: genes co-expressed with the factor in samples of this tissue

Co-expressed genes (300):
RP3-510O8.3, CCDC175, MRPS36P4, MTCO1P39, CTD-2576D5.3, RPSAP34, TRIM53CP, PRAMEF2, AC108059.2, DEFB127, DEFB128, OR1AC1P, RP11-23B7.4, MTND6P17, RLBP1, RFPL4AL1, WDR82P1, RP11-552J9.9, RP11-189G24.2, PROS2P, RP11-22C8.1, AC004941.5, WHR1B, MTND3P13, FHL5,
TRAJ13, AC015922.5, CTC-479C5.6, RP11-124D9.1, AP000889.1, KRT18P18, OR52B6, KB-1589B1.4, AC007679.1, RP11-472G23.3, EIF4BP6, RP11-25P11.2, SLC26A7, NIFKP9, DOCK11P1, FAM187B2P, RLIMP2, AF165138.7, KB-1042C11.1, RPL39P34, RP11-702H23.2, RPL9P31, RP11-318K12.1, IFNL3P1, YR211F11.2,
PAICSP5, RP4-603I14.3, GOLGA8EP, RP11-9E13.4, RP1-34L19.1, RNF126P1, RP11-76E16.2, HSP90AB7P, HSPD1P2, SPEM1, VN1R85P, RPL23AP45, C20orf202, ANKRD62P1, MTND6P24, AC073465.3, RP13-565O16.2, AC000041.8, SIRPB3P, RP11-720N19.1, FTLP6, VDAC2P4, CIMAP2, CRYBB1, RP11-181D18.4,
CH507-152C13.4, TXK, SRSF10P1, MIR9-1HG, SCDP1, MYH4, PAK6, FAM166AP4, RP11-473P24.2, MTCO2P9, SEPTIN14P2, AC018867.1, MS4A2, RP11-567M21.3, RYR2, RAC1P5, SPATA46, RP11-530A18.1, ZNF639, AC018755.18, DPPA3P1, XXBAC-BPG116M5.17, PTCHD1, CDC42P2, RP11-614F17.1,
LILRB1, SLC6A6P1, ANKS4B, CDH18, SOCS5P2, ZNF355P, FOXB1, RP11-173M1.5, AK4P4, PPIAP15, UEVLD, SUZ12, DPP6, AC091493.1, RPS6P8, SDCBPP3, POTEH, RPGRIP1, AC008686.1, LL0XNC01-131B10.2, C20orf173, RPS2P45, PPIAP23, KB-1980E6.2, RP11-354K4.1,
AC007969.4, TBR1, RPL7P20, FCRL1, CCT6B, EIF3EP2, NEDD8-MDP1, PARP11, RP11-383G10.1, SEZ6, TENM1, SOCS4, RP11-717A5.1, TUBBP5, CNR2, RP11-383G6.4, AC026271.5, MINAR2, OR10AD1, AC138028.1, LMAN1L, LIPN, PGBD4, AP002530.2, AC018892.3,
ZBED1P1, AC004386.4, TRIM44, ADGRG5, CTD-2085J24.5, KRTAP5-10, ABC7-42418200C9.1, RPL9P3, HNRNPA1P53, ANKS1B, ZNF807P, RAC1P3, CCDC144NL, MTND4P16, AMER2, BANF1P2, AC105342.1, SCUBE1, KHDRBS2, MUC2, OR5BT1P, RHD, GSTT4, COP1P1, KCNMB3P1,
BLOC1S6, SLC4A1, RP11-137L10.5, OPRK1, TRIM72, ELAVL3, PRAMEF12, SRARP, RP11-494O16.3, HORMAD2, BNIPL, SLC25A15P4, CD5L, FABP5P3, SLC6A2, BPIFB1, CNDP1, TPTEP1, AC254944.1, YES1, RP11-545M17.3, RPL5P13, ADD2, AC104306.1, CTD-3233P19.8,
MIP, CLNK, SPMIP5, ZNF969P, RP11-347C18.1, SLC35D3, MCUR1, TCEANC, NEK5, RP11-163G10.4, MYL6P4, NOVA2, HMGA1P2, PAX5, BRS3, ELOVL2, XXBAC-B33L19.15, AC124914.3, RIPPLY3, BCLAF1P1, ZNF829, EIF4A1P1, PAQR5, H1-8, LILRA5,
BRD7, SLC35F1, ADAM29, CICP7, HIGD1AP18, HMGN2P24, ZNF567, KYNUP3, VPS26A, RUFY4, SYNJ2BP, CLPX, PCDH17, ZC2HC1B, MICU2, AC012454.4, IPO7, CYP4A26P, DNAAF4, RPL5P25, NUTM1, CNGA2, IGKV4-1, RP11-167P22.5, RP11-234B24.5,
RP11-98L5.4, SLC25A1P3, TXNDC2, ZBTB8A, APOC4, RP11-360O19.1, RXYLT1, USP8, MTCYBP15, CIBAR2, TCP10L3, CCL14, FAM110D, RP11-296L22.7, TTLL8, RP11-43P5.1, RP11-192M23.1, FFAR2, GDA, MOBP, NPM1P51, OTX2, MTPAP, PDCD1, RPL12P17,
SDR9C7, NPM1P37, ODF4, FBXO40, PPARGC1B, FCN1, IGLL1, MTHFD2P1, TBC1D3P7, ATP1B2, AC002542.2, FCF1, RP11-39E3.4, PRXL2C, MAGEB1, SCN3B, CCL19, AL596220.1, VTCN1, KLLN, ACTRT2, GUSBP10, RP11-388M20.7, PABPC1P6, KCNJ3
